microRNA set: immunoglobulin heavy chain V-D-J recombination (GO:0071707)
Species: Mus musculus
Database: miEAA, GO Annotations indirect mature

microRNAs (7):
- mmu-miR-21a-5p
- mmu-miR-29c-3p
- mmu-miR-137-3p
- mmu-miR-17-5p
- mmu-miR-92a-3p
- mmu-miR-214-3p
- mmu-miR-26a-5p
